# exosome (RNase complex)

Organism: Dictyostelium discoideum
Source: Gene Ontology annotations
Aspect: cellular component
Evidence codes: IEA electronic annotation

A ribonuclease complex that has 3-prime to 5-prime exoribonuclease activity and possibly endoribonuclease activity, producing 5-prime-phosphomonoesters. Participates in a multitude of cellular RNA processing and degradation events preventing nuclear export and/or translation of aberrant RNAs. Restricted to processing linear and circular single-stranded RNAs (ssRNA) only. RNAs with complex secondary structures may have to be unwound or pre-processed by co-factors prior to entering the complex, esp if the 3-prime end is structured.

Genes annotated directly: part of, IEA (6):
DDB_G0271100, DDB_G0276783, DDB_G0285377, DDB_G0291310, DDB_G0292692, exosc10

Further genes annotated to more specific terms (7):
- DDB_G0271396 (hypothetical protein)
- DDB_G0268186 (hypothetical protein)
- DDB_G0293614 (hypothetical protein)
- DDB_G0284053 (hypothetical protein)
- DDB_G0280251 (hypothetical protein)
- nvl (AAA ATPase domain-containing protein)
- DDB_G0291328 (hypothetical protein)

Identifier: GO:0000178
Synonyms: exosome (ribonucleasease complex); exosome multienzyme ribonuclease complex
Parent terms: is a exoribonuclease complex; part of intracellular anatomical structure
Child terms with annotated genes: nuclear exosome (RNase complex) (13); cytoplasmic exosome (RNase complex) (11)
